# eRF1 methyltransferase complex

Organism: Xenopus tropicalis
Source: Gene Ontology annotations
Aspect: cellular component
Evidence codes: IBA biological aspect of ancestor

A protein complex required for the methylation of a glutamine (Gln) residue in the protein release factor eRF1. In S. cerevisiae, this complex consists of at least Trm112p and Mtq2p.

Genes annotated directly (1):
- hemk2 (HemK methyltransferase 2, ETF1 glutamine and histone H4 lysine): part of, IBA

Identifier: GO:0035657
Synonyms: eRF1 MTase complex
Parent terms: is a methyltransferase complex
